microRNA set: GUGAUUU
Species: Mus musculus
Database: miEAA, miRBase Seed family mature

microRNAs (1):
mmu-miR-3618-5p
